microRNA set: DPP10
Species: Homo sapiens
Database: miEAA, NPInter mature

microRNAs (21):
- hsa-miR-149-3p
- hsa-miR-18a-3p
- hsa-miR-18b-3p
- hsa-miR-3163
- hsa-miR-4275
- hsa-miR-4735-3p
- hsa-miR-501-3p
- hsa-miR-511-5p
- hsa-miR-539-5p
- hsa-miR-548d-3p
- hsa-miR-548x-3p
- hsa-miR-551a
- hsa-miR-551b-3p
- hsa-miR-570-3p
- hsa-miR-582-3p
- hsa-miR-647
- hsa-miR-654-3p
- hsa-miR-660-5p
- hsa-miR-664a-3p
- hsa-miR-711
- hsa-miR-892b
